Organism: Mus musculus
Source: miEAA, miRWalk GO mature

microRNAs (4):
mmu-miR-26a-5p mmu-miR-324-3p mmu-miR-340-5p mmu-miR-7b-5p

microRNA set: GO0014823 response to activity
